Gene set: glyoxylate metabolic process
Species: Homo sapiens
Database: Harmonizome dataset GO Biological Process Annotations 2015
Description: The chemical reactions and pathways involving glyoxylate, the anion of glyoxylic acid, HOC-COOH. (Gene Ontology, GO_0046487)
Link: http://amigo.geneontology.org/amigo/term/GO:0046487
Set type: biological process

Genes (8):
- HOGA1 (4-hydroxy-2-oxoglutarate aldolase 1)
- IDH2 (isocitrate dehydrogenase (NADP(+)) 2)
- IDH1 (isocitrate dehydrogenase (NADP(+)) 1)
- AGXT (alanine--glyoxylate aminotransferase)
- GRHPR (glyoxylate and hydroxypyruvate reductase)
- DAO (D-amino acid oxidase)
- HAO1 (hydroxyacid oxidase 1)
- AGXT2 (alanine--glyoxylate aminotransferase 2)
